Disease: Noonan syndrome 11
Species: Xenopus laevis
Database: Alliance of Genome Resources disease annotations
Description: A Noonan syndrome characterized by clinical characteristics of Noonan syndrome, varying impairment of intellectual development, and cardiac hypertrophy that has material basis in heterozygous mutation in the MRAS gene on chromosome 3q22.3.
Identifier: DOID:0112169
Synonyms: MRAS-RELATED CONDITION; NS11
Parent terms: is a autosomal dominant disease; is a Noonan syndrome
Evidence codes: IEA electronic annotation

Associated genes (2):
- mras.L (muscle RAS oncogene homolog L homeolog): implicated via orthology, IEA based on MRAS (Hsa)
- mras.S (muscle RAS oncogene homolog S homeolog): implicated via orthology, IEA based on MRAS (Hsa)
